Organism: Mus musculus
Source: miEAA, miRWalk GO mature

microRNAs (1):
- mmu-miR-122-5p

microRNA set: GO0033014 tetrapyrrole biosynthetic process
